MROCKI (Homo sapiens): relations recorded in curated interaction databases

MROCKI interacts with YTHDC1 (BioGRID) [PMID 34048709].